Organism: Homo sapiens
Source: Enrichr library Enrichr Users Contributed Lists 2020
Set type: gene lists contributed by users
Resource: https://maayanlab.cloud/Enrichr

Up-regulated or higher (45):
- APOL1 (apolipoprotein L1)
- APOL2 (apolipoprotein L2)
- CASP1 (caspase 1)
- CCL5 (C-C motif chemokine ligand 5)
- CEACAM1 (CEA cell adhesion molecule 1)
- CEACAM5 (CEA cell adhesion molecule 5)
- CEACAM6 (CEA cell adhesion molecule 6)
- CEACAM7 (CEA cell adhesion molecule 7)
- CFB (complement factor B)
- CXCL10 (C-X-C motif chemokine ligand 10)
- CXCL11 (C-X-C motif chemokine ligand 11)
- DHX58 (DExH-box helicase 58)
- GBP5 (guanylate binding protein 5)
- HLA-DRA (major histocompatibility complex, class II, DR alpha)
- IDO1 (indoleamine 2,3-dioxygenase 1)
- IFI27 (interferon alpha inducible protein 27)
- IFI27L1 (interferon alpha inducible protein 27 like 1)
- IFI27L2 (interferon alpha inducible protein 27 like 2)
- IFI35 (interferon induced protein 35)
- IFIT2 (interferon induced protein with tetratricopeptide repeats 2)
- IFITM1 (interferon induced transmembrane protein 1)
- IFITM2 (interferon induced transmembrane protein 2)
- IFITM3 (interferon induced transmembrane protein 3)
- LGALS9 (galectin 9)
- LGALS9B (galectin 9B)
- LGALS9C (galectin 9C)
- LRP2 (LDL receptor related protein 2)
- OASL (2'-5'-oligoadenylate synthetase like)
- PDGFRL (platelet derived growth factor receptor like)
- PPM1K (protein phosphatase, Mg2+/Mn2+ dependent 1K)
- PSG1 (pregnancy specific beta-1-glycoprotein 1)
- PSG3 (pregnancy specific beta-1-glycoprotein 3)
- PSG4 (pregnancy specific beta-1-glycoprotein 4)
- PSG6 (pregnancy specific beta-1-glycoprotein 6)
- PSG7 (pregnancy specific beta-1-glycoprotein 7)
- PSG8 (pregnancy specific beta-1-glycoprotein 8)
- PSG9 (pregnancy specific beta-1-glycoprotein 9)
- RASGRP3 (RAS guanyl releasing protein 3)
- RTP4 (receptor transporter protein 4)
- THEMIS2 (thymocyte selection associated family member 2)
- TLR3 (toll like receptor 3)
- TMEM140 (transmembrane protein 140)
- TNFSF10 (TNF superfamily member 10)
- TRANK1 (tetratricopeptide repeat and ankyrin repeat containing 1)
- WIF1 (Wnt inhibitory factor 1)

Gene list: Calpeptin Down SARS CoV 2 Sample1 Set1
